ZNF432 (zinc finger protein 432)
Homo sapiens, ChEA3 tissue library, cervix

Content: genes co-expressed with the factor in samples of this tissue

Co-expressed genes (300):
TLR7, CYCSP35, RP11-457M11.6, EXD1, DMGDH, TAF8, ZFP2, LRRC37A5P, ZNF439, KNG1, GDF5-AS1, RPS11P6, PMCHL2, DYNC2LI1, CH17-125A10.1, RP11-262D11.2, FAM197Y2, ATP12A, MYH13, AC068044.1, SPTSSB, OR7E21P, RAC1P4, AC126365.1, ZIC4,
SNX18P14, COL9A1, MCHR2, RBMXP2, MYH4, GUSBP5, RP1-140J1.4, RP11-302B13.1, UGT2A1, KRTAP5-4, RP11-417N10.5, CCDC60, PDE1B, KRT8P24, HNRNPABP1, KRT18P51, DSCAM, RP11-805F19.4, HAVCR1, HNRNPA1P43, CTD-2349B8.1, LGALS14, PPIAP13, ABCC13, SLC39A5,
SKA2P1, INSL3, NOTO, LAMB4, LRRC43, GLYATL2, SNX18P12, BDKRB1, NBEAP1, CELP, CRCP, TTLL10, SUCLG2P4, RP11-74M13.4, RP11-648O15.1, AC098614.2, NOXO1, BHMT, RASL10A, AL354828.2, PRORY, NRROS, GFRAL, COL28A1, RP11-153M7.3,
AIRIM, HERC2P5, ZNF726, SNX29P2, GFRA1, FREM2, SUN3, GP2, TEKT3, HERC2P8, WFDC11, SLC30A8, RPL12P42, RGS11, GOLGA2P9, RP4-673D20.3, ZNF487, EEF1A1P5, CPAMD8, RELN, RP11-542C16.2, AC138517.6, RAMP3, CTB-50L17.14, TUBA5P,
C6orf141, IFT22, NPAP1P2, FAM180A, CCDC144NL, P2RX2, COX18, ZNF677, OLA1P2, CEP112, NSG1, ZNF99, NRL, AC092933.4, GPR4, RAB36, TSPAN19, FSD1, AC004076.7, ZNF829, AC145141.1, POLN, RP11-553P9.1, GNRHR2, RP11-756P10.3,
SHANK2, RP11-229P13.2, RSPH3, PCP4, KRT8P18, VSIG1, PTPN7, RP11-231P20.6, PPP1R14BP2, CLCN3P1, SLC19A3, ZNF461, LRRTM4, ZNF101, IQCN, BCAS1, LLNLF-173C4.1, KANK3, AC027612.3, OTUD6A, CLN8, TMC1, TBXA2R, DNM1P46, RP3-499B10.3,
TRIM69, EPHA10, C2, DCC, AC136289.1, PADI4, ZNF540, LRMDA, FANCD2OS, RP11-58E21.1, CTC-429P9.4, MYL10, NLGN4Y, SHH, TMEM86A, ZNF114, ILKAP, SRP72P2, KRT8P11, NAP1L1P1, ZNF552, WDR93, ZNF875, GNGT1, NPM1P27,
KCNA7, ZNF250, POU5F1B, DZANK1, XXBAC-BCX105G6.12, SMIM22, PPM1D, CLUL1, RNF223, RP11-2I17.1, MBD5, OPA3, TRAPPC4, CFAP299, BCAS4, HMGN2P3, SULT2A1, CCL16, C1orf50, PNLIPP1, AC006486.9, SEPTIN14, ZIM3, PLEKHB1, ILDR1,
ZNF83, AC074019.2, GPR27, LY6G5C, UGT1A1, CIART, DEPDC4, ATP1A4, NIBAN3, AC000089.3, CDC5L, GREB1, IL17RE, SLC36A2, GABPB2, CRB3, CA5A, ZNF418, CNTNAP2, ZNF264, ZNF716, CTC-559E9.6, GRAMD4P3, NOS2P3, PLPPR3,
USP9Y, GTF2IRD2P1, FHIT, TBC1D27P, TFF1, SSTR2, MTND1P10, PANO1, RPH3A, MAGEB10, AGXT, AMD1P4, ACSBG1, RP11-1016B18.1, CCDC24, TTPAL, CHRNA3, BEST3, PCDHGA8, DMC1, ZNF20, BCAS3, ZNF440, KCNG4, CTB-134H23.3,
RP13-198D9.4, C10orf67, AS3MT, TRUB2, C4orf36, ZSWIM7, CATSPER2, RABEPK, IDI2, METTL2B, CRIPTO, LRTOMT, KCNMB2, CALM2P2, TAPBPL, NEURL3, SAR1B, HMGB1P39, SYT5, AC104306.1, SLC13A3, WDR17, SULT2B1, PCDHB16, RNF180,
HTN1, FTH1P2, FBXL18, DTNA, GTPBP10, AK7, PLA2G4D, AC008132.13, LMOD3, MRO, EIF1AY, POLR2J4, GRB14, TBC1D22A, GATA3, DTWD2, TARS3, RIMKLA, RP11-597D13.7, CYP2B6, MTFMT, RP4-701O16.5, PPP1R13B, C12orf43, SLFN12L
